GO term: microtubule bundle formation
Species: Homo sapiens
Database: Gene Ontology annotations
Description: A process that results in a parallel arrangement of microtubules.
Identifier: GO:0001578
Synonyms: microtubule bundling
Parent terms: is a microtubule cytoskeleton organization
Child terms with annotated genes: axoneme assembly (97)
Aspect: biological process
Evidence codes: IBA biological aspect of ancestor; IDA direct assay; IEA electronic annotation; IEP expression pattern; IMP mutant phenotype; ISS sequence or structural similarity

Genes annotated directly (24):
- PLK1 (polo like kinase 1): involved in, IDA PMID:12939256
- NCKAP5L (NCK associated protein 5 like): involved in, IDA PMID:26485573; IBA
- ZNF207 (zinc finger protein 207): involved in, ISS
- MTCL1 (microtubule crosslinking factor 1): involved in, ISS; IBA
- SPAST (spastin): involved in, IDA PMID:16219033
- KIF20A (kinesin family member 20A): involved in, IDA PMID:12939256
- CAPN6 (calpain 6): involved in, ISS; IEA
- MAP1S (microtubule associated protein 1S): involved in, IMP PMID:15528209
- GAS2L2 (growth arrest specific 2 like 2): involved in, IMP PMID:12584248; IMP PMID:24706950; IBA; IEA
- CCDC66 (coiled-coil domain containing 66): involved in, IMP PMID:28235840; IDA PMID:35849559
- AAAS (aladin WD repeat nucleoporin): involved in, IMP PMID:26246606; IBA
- MAP1B (microtubule associated protein 1B): involved in, IEA
- SPEF1 (sperm flagellar and cilia associated 1): involved in, ISS
- TPPP (tubulin polymerization promoting protein): involved in, IDA PMID:17105200; IDA PMID:26289831; ISS; IBA
- GAS2L1 (growth arrest specific 2 like 1): involved in, IMP PMID:12584248; IMP PMID:24706950; IBA; IEA
- MARK4 (microtubule affinity regulating kinase 4): involved in, IEP PMID:14594945
- PSRC1 (proline and serine rich coiled-coil 1): involved in, IEA; ISS PMID:12427559
- MAPRE1 (microtubule associated protein RP/EB family member 1): involved in, IEA
- CLASP1 (cytoplasmic linker associated protein 1): involved in, IMP PMID:12837247
- NUMA1 (nuclear mitotic apparatus protein 1): involved in, IMP PMID:12445386
- CDK5RAP2 (CDK5 regulatory subunit associated protein 2): involved in, IDA PMID:19553473; IBA
- TPPP3 (tubulin polymerization promoting protein family member 3): involved in, IDA PMID:17105200; IBA
- CHP1 (calcineurin like EF-hand protein 1): involved in, ISS
- CLIP1 (CAP-Gly domain containing linker protein 1): involved in, IMP PMID:17889670

Genes annotated directly: involved in, IBA (6):
CCSER2, NAV1, NCKAP5, TRIM46, TTLL13, TTLL6

Shown not to apply (1):
- TPPP2 (tubulin polymerization promoting protein family member 2): involved in, IMP PMID:17105200

Further genes annotated to more specific terms (96):
LRRC23, DNAAF8, DNAAF2, DNAL1, CCDC40, RSPH9, CFAP43, JHY, STK36, ODAD2, TTC12, RP1, DCX, DNAH8, SPACA9, DNAJB13, DNAH5, HOATZ, DNAI4, CFAP69, CFAP58, TOGARAM1, DNAAF1, CFAP91, CCDC146,
CFAP206, CFAP47, CPLANE2, RSPH1, DNAAF3, DNAAF6, SPAG16, RSPH6A, MEIG1, DNHD1, DNAH3, DNAAF4, CFAP20, DNAI2, DRC2, CFAP46, DNAAF5, CEP131, SPEF2, DNAAF19, TTLL3, TPGS1, TBC1D21, HYDIN, MNS1,
BBS2, CCDC39, DNAI1, DNAH17, TTLL1, DRC9, CFAP44, PIERCE2, CLXN, ARMC2, DRC1, DNAH7, DAW1, ODAD4, DNAH2, DNAAF10, CCDC63, CFAP97D1, RP1L1, FSIP2, PIERCE1, ODAD1, DNAI3, CCDC13, CFAP73,
TTLL5, CFAP74, IFT56, TTLL8, BBOF1, DRC4, SPAG17, SPAG1, CFAP100, DNAAF11, DRC7, ZMYND12, CFAP157, LRGUK, RSPH4A, CFAP65, DNAH1, FOXJ1, DNAH12, ZMYND10, ODAD3
